Relations of Homo sapiens SEL1L2 in curated interaction databases, through Pathway Commons

SEL1L2 interacts with EPHB4 (IntAct/BioGRID) [PMID 35384245]; EZR (IntAct/BioGRID) [PMID 29568061]; FGFR1 (IntAct/BioGRID) [PMID 35384245]; TOMM20 (IntAct/BioGRID) [PMID 29568061]; TYRO3 (IntAct/BioGRID) [PMID 35384245].